# transferase activity, transferring pentosyl groups (GO:0016763)

Organism: Caenorhabditis elegans
Source: WormEnrichr library Coexpression Predicted GO Molecular Function 2018
Set type: genes predicted for the term from their co-expression with genes already linked to it

Genes (117):
ctl-1, ugt-13, B0228.7, Y119D3B.14, alh-12, oatr-1, dhrs-4, T10F2.2, T04A8.7, bca-1, gst-42, cyn-6, him-3, acaa-2, ftn-2, cysl-2, C31H2.4, cdc-48.2, H20J04.9, gpdh-2, daf-22, sdha-2, pnp-1, psme-3, cyp-35A5,
tufm-2, hprt-1, rps-3, dnpp-1, prg-1, ppw-1, cps-6, K12D12.5, puf-8, skat-1, app-1, alh-1, nmrk-1, cri-3, B0250.5, F09E5.3, fars-3, smd-1, coq-8, C45E5.1, ugt-49, C17G10.1, cblc-1, gsy-1, cki-2,
pas-7, wago-1, ola-1, rpac-40, fbf-2, ugt-53, dhod-1, pms-2, eelo-2, ima-2, msh-6, spl-1, tars-1, maoc-1, T02G5.7, eif-3.D, abce-1, mcat-1, hpd-1, eif-3.H, nlp-31, C30F12.2, C17C3.1, C10C5.4, ivd-1,
erfa-3, rpia-1, fars-1, qars-1, ugt-23, mppb-1, dpyd-1, ech-8, gex-4, ugt-34, ech-5, F59B2.3, gcst-1, mecr-2, hmt-1, sod-2, T20B3.1, aqp-10, etfa-1, natb-1, vha-7, eif-3.B, gmps-1, ugt-7, cra-1,
adh-5, cpz-1, mdh-1, map-2, ugt-63, alh-4, qns-1, fkb-6, ugt-11, elt-7, prmt-5, kat-1, adk-1, elo-1, pas-4, W02H5.8, ife-3
